Organism: Homo sapiens
Source: Enrichr library Rare Diseases AutoRIF Gene Lists
Set type: genes associated with a disease
Resource: https://amp.pharm.mssm.edu/geneshot/

Genes (60):
ABO ACE ACR BABAM2 BCL2 BCR BORA C3 C4B CAD CASP3 CAST CCL2 CD14 CD163 CD1C CD28 CD4 CD40 CHIA CTF1 CXCL10 CXCR3 DAO DICER1
DROSHA EGFR ERAS FOXP3 HAL HLA-A HLA-B HLA-C ICAM1 IFNG IL18 INHA KIR3DS1 LCN2 LUM MKI67 MMP2 MTOR MYBPC1 NFIC NOTO OPTN PAX8 PIGN PML
PREP REN RIGI RPS15 SPR SRL TEC TLR3 TNF TP53

Gene list: Polyomavirus allograft nephropathy
